POLR3E
Homo sapiens, miEAA, miRTarBase mature

microRNAs (18):
hsa-miR-1206, hsa-miR-218-2-3p, hsa-miR-30a-5p, hsa-miR-30b-5p, hsa-miR-30c-5p, hsa-miR-30d-5p, hsa-miR-30e-5p, hsa-miR-31-3p, hsa-miR-320a-3p, hsa-miR-34a-5p, hsa-miR-3672, hsa-miR-4495, hsa-miR-584-5p, hsa-miR-6516-3p, hsa-miR-6864-3p, hsa-miR-758-5p, hsa-miR-873-3p, hsa-miR-98-5p
